Set: anterior lobe
Species: Homo sapiens
Database: Harmonizome dataset TISSUES Text-mining Tissue Protein Expression Evidence Scores
Description: The portion of the cerebellum lying in front of the primary fissure, comprising the lingula, central lobule, culmen, alae of central lobules, and quadrangular lobules. (BRENDA Tissue and Enzyme Source Ontology, BTO_0000496)
Set type: tissue
Association: protein-tissue associations from automated text-mining of biomedical literature
Measurement: association by text-mining

Genes (498):
POMC, PRL, CRH, TRH, GNRH1, GHRH, SST, TSHB, AVP, MEN1, PROP1, LHX3, VIP, POU1F1, GNRHR, NPS, HESX1, GH1, LHX4, ADCYAP1, IGF1, GHRHR, INS, GAL, CRHR1,
PAM, NR3C1, PDYN, AVPR1B, NPY, PRLH, GHRL, TAC1, PITX1, SCG5, DRD2, FST, CHGA, GHSR, SCG2, CORT, NTS, TH, CPE, PCSK1, GCG, TBX19, ESR1, ADCY2, TRHR,
LEP, DIO2, HTN3, CALCA, SSTR1, FOS, SERPINA6, CRHBP, TRHDE, SSTR2, SSTR5, NMB, LHB, PENK, RAB3B, CRY1, PCSK2, GRP, PRLR, NR5A1, FSHB, PITX2, CHGB, NPPA, MIF,
UCN, CALM3, CALM2, CALM1, ANXA1, IL1B, GPHA2, LEPR, MTNR1A, NPAT, NR3C2, EYA3, IL6, NPFFR1, RESP18, RNASEH2A, AR, CCK, CRHR2, SOX3, DBT, NEUROD1, GPHB5, CNTN5, SCG3,
FSHR, TNNC1, IGFBP3, EDN3, PRLHR, ACVR2A, PREB, GAST, PPY, GNA15, REN, GNAS, GNA11, GABBR1, TGFB1, PGR, CPD, IGSF1, CSH2, INHA, PER2, IL1A, TRPC3, MNX1, CLCF1,
SYP, IRF6, NPPC, CARTPT, SOCS3, CDKN1B, AIP, CREB1, TRPC6, OXT, ALB, CPA6, FGF2, ARG2, DBH, PPP2R5B, ESR2, GAD2, STXBP1, TNF, RAB3A, MC2R, OTX2, GNRH2, AGT,
KISS1, CSH1, BMP4, PCSK6, PLA2G1B, HCRT, GALR2, ENO2, CPB1, ADM, PREP, NMU, SSTR3, CREM, FURIN, SOX2, PCNA, UCN2, DDC, GHR, FGF1, PTH, SHH, EYA1, NMUR2,
NPR1, ADM2, UCN3, THRB, PYCR1, SYNE2, PTDSS2, GUCY2C, ACE, NGF, CST8, ISL1, NPBWR1, MOB3B, RTN1, TSHR, PYY, MC5R, ELSPBP1, VGF, ALDH1A1, GFAP, PRRX2, KNG1, LAP3,
PYGM, SYT1, KLK1, RB1, FGF10, ACVR1B, CISH, BOC, NPW, FTH1, IGFBP2, BCS1L, ACTB, RBM28, DDO, LRCH4, C1D, JUN, ALPP, SNAP23, RET, IFI30, ACTG1, NR0B1, CGA,
ALPG, ALPL, CNR1, FTL, GATA2, KISS1R, CGB7, JUND, BDNF, CGB5, HCN3, CNOT2, EGR1, NEFL, SLC30A1, DIO3, DNAH8, CNTFR, GCK, YME1L1, DECR1, CGB3, NME1-NME2, CGB8, OPN5,
CP, OPRM1, NPAS4, CCKAR, TRIM37, NME2, SNED1, THRA, QPCT, MTO1, HHIPL1, LGALS3, STAT3, HMG20A, TEF, TCHHL1, RPIA, TACR1, PRKAR1A, COX5A, SIX3, PAK3, CCKBR, OXTR, SSTR4,
ACP3, EML2, MMEL1, MEA1, HTR1A, NHLH2, GLI2, VAMP3, ALDH1A3, SCP2, COPS5, DOCK11, FGF8, TRPC7, LDB1, TXNRD2, ADRB2, HSD11B1, TG, HTR7, CRY2, GABRG2, JAK2, BTNL2, CXCL1,
TSKU, MT1M, TSPYL2, SYT3, EXOG, UHMK1, PER1, GSE1, PITX3, GLB1, PRRX1, AVPR1A, GALP, PRIMA1, SHBG, CLSTN3, CHAT, HSD3B1, CDKN2D, HTR2C, IFITM1, NRL, FOXE3, CASR, AANAT,
MC3R, FGF3, PTK7, TP53, TFAP2E, MARCHF7, TFAP2A, CTHRC1, IKZF1, EDNRA, SNHG12, CLIC6, ADRA1D, DPP7, RWDD3, GNAZ, ZIC1, CDKN3, ABAT, FGFR4, THRSP, IGFBP1, WFS1, KCNMA1, NHLH1,
PTHLH, NMUR1, CDKN2A, TSPYL1, SKP2, LIFR, CIB1, RNPEP, PECR, DAGLB, GOLGA2, RAPGEF4, PANX3, SDCBP, DAGLA, RXRG, PANX2, CTNNBIP1, CTSH, MTNR1B, CLOCK, SLC38A2, PON1, ALG1, PLOD1,
GPR50, TTC8, THOP1, MPDZ, OSTF1, RORB, CADPS, PRSS1, CES1, VIPR2, EXOSC8, BMAL1, AKAP1, ETV1, ARNT2, PSMC2, OPN4, TDRD6, XPNPEP3, UTS2, KCNQ5, GPER1, SNRNP40, STAB2, NPAS2,
NHS, TGOLN2, REG3A, E2F3, CRYGD, FCGR1BP, AKAP13, ELK1, XPNPEP2, BBS2, ADRB1, DNAJC5, CHD8, GNRHR2, RIN3, TIMELESS, PSMA3, LHX2, LCMT2, VPS11, STX5, DAD1, NAMPT, MUSTN1, CPA5,
PGK1, HSD11B2, GFRA2, NPFF, PANX1, MGLL, CEP290, RAB18, SNTA1, STAT1, RIPK4, FBXO8, DTNB, TM4SF5, XPNPEP1, KCNK2, TRPV4, DEFA1, ID3, ECEL1, RGS4, NGFR, ARNT, SCN4A, MGMT,
RAP2B, RAB1B, SAR1A, ARF3, PRKAA1, SMARCA4, TXNL4B, GJA1, S100B, NOS1, ASMT, HDAC2, AGRP, CDK11A, RFC2, NPR3, RD3, NOTCH2NLA, NOTCH2, ID2, HAP1, ANXA11, FLNA, TACR3, MAP3K8,
NAPA, SIX1, PCLO, PTDSS1, NEUROD4, NTF3, NPR2, STX1B, NSF, HCRTR1, RFC5, RHOA, LAMB2, DLL3, CNGB3, SCGB2A1, DEAF1, ID1, GRK2, IFITM2, RFC3, OFD1, SLC6A7
